# regulation of locomotion

Organism: Xenopus tropicalis
Source: Gene Ontology annotations
Aspect: biological process
Evidence codes: IEA electronic annotation

Any process that modulates the frequency, rate or extent of locomotion of a cell or organism.

Genes annotated directly: acts upstream of or within, IEA (4):
- chrm1 (cholinergic receptor, muscarinic 1)
- chrm4 (cholinergic receptor, muscarinic 4)
- htr1d (5-hydroxytryptamine (serotonin) receptor 1D, G protein-coupled)
- itgb1 (integrin subunit beta 1)

Further genes annotated to more specific terms (147):
LOC100496658 il16 LOC108645698 thy1 flt4 shtn1 arhgef39 oxsr1 fgf4 plxnc1 fgf22 ccdc25 abl1 lama3 sinhcaf fgf9 gas2l2 rap2a plxnd1 akirin1 sema3a fgf6 hace1 sema3fl pik3cg
sema3b radx cxcl16 sema4c plcg1 itgb3 lama4 macir itgb1bp1 dock8 fgf19 kit ccr2 plxna1 sema4a stk39 sema6c fgf5 mmrn1 rap2c dock10 nexmif sema3d stk26 pdgfrb
camk1d kdrl sema6d fgf10 tmsb4x stk24 fgf23.2 srgap1 rap2b sema5b kif26a plxna4 sema3c csf1r fgf23 vegfb ccn1 ptk2b sema3e ppp2r3a cfap69 amotl2 ap1ar aga spns2
sema3f plvap fgf16 tnfrsf14 sema6a pdgfb rac3 sema4d srpx2 mtus1 lama1 tek LOC116411653 ccn1l sema6b phpt1 crkl trim32 fgf20 popdc1 sst cmklr1 znf703 fgf1 plxnb1
prag1 vegfa plxnb3 pdgfa cfap20 lama2 rarres2 peak1 stk10 abl2 rad18 nkd1 cfap206 nsmf vegfd plcg2 sema4b sema7a LOC105947943 plxna2 cd99 egfl6 ccdc125 fgf2 prcp
crk miip fgf8 plxnb2 kdr tacr3 sack1h fgf3 tacr1 amotl1 amot lama5 rac2 arhgap4 madcam1 cxcr3.2 vegfc LOC100486831 foxd1 bmpr2 nrp1 pdgfd

Identifier: GO:0040012
Parent terms: is a regulation of biological process
Regulates: regulates locomotion
Child terms with annotated genes: negative regulation of locomotion (19); positive regulation of locomotion (73); regulation of chemotaxis (14); regulation of cell motility (142)
